# 3-methyl-2-oxobutanoate hydroxymethyltransferase activity

Organism: Candidozyma auris
Source: Gene Ontology annotations
Aspect: molecular function
Evidence codes: IEA electronic annotation

Catalysis of the reaction: 5,10-methylenetetrahydrofolate + 3-methyl-2-oxobutanoate = tetrahydrofolate + 2-dehydropantoate.

Genes annotated directly (1):
- CJI97_002610: enables, IEA

Identifier: GO:0003864
Parent terms: is a hydroxymethyl-, formyl- and related transferase activity
